# Retrohippocampal region

Organism: Mus musculus
Source: Enrichr library Allen Brain Atlas
Set type: genes expressed above or below the brain average in a brain structure
Resource: http://www.brain-map.org/

Up-regulated or higher (301):
Grp, A1cf, Aacs, Aasdh, Abca8b, Dcc, Acvr2a, Adam7, Adcy8, Agbl4, Ager, Akirin1, Anxa7, Apex1, Apln, Arfgap3, Arid4b, Astl, Atg10, Atp10a, Bcdin3d, Bend7, Birc7, Bmal2, Bmp4,
Bnip3l, Brd9, Btla, C16ORF92, C1ORF115, C1ORF116, C4ORF26, C6ORF141, C8ORF34, Casp4, Cav2, Ccdc39, Ccl4, Ccn2, Cd300lf, Cd44, Cd68, Cdc25b, Cdc25c, Cdca2, Cdh20, Cdrt4, Cebpa, Cfap52, Chek1,
Chl1, Chrd, Chrna5, Chsy3, Ckap2, Cldn9, Clec11a, Clec12a, Clu, Cobll1, Col23a1, Colgalt1, Cpsf4, Cpt1c, Creb3l4, Crim1, Ctdp1, Ctsg, Cyba, Cyp8b1, Dcbld2, Dcn, Dio3, Dock4, Dppa2,
Dr1, Dsc3, Dsg2, Dusp4, Dzip3, Edar, Eeig1, Efcab6, Efl1, Enoph1, Entrep2, Eps8l1, Eps8l3, Exosc6, Exph5, Extl1, Fam124a, Fam149b, Fancg, Fbf1, Fbln2, Fbxl6, Fem1a, Fibcd1, Fn1,
Foxd1, Foxg1, Fsd1l, Fsd2, Ftsj3, Fyco1, Gabra5, Gata3, Gdf5, Glis1, Gmip, Gmpr2, Gnpnat1, Gosr1, Gpd2, Gpr161, Gpr176, Grm2, Grpr, Gstm2, Hand1, Hc, Hic1, Hnrnpul2, Hsd17b6,
Hsh2d, Htr1a, Il1rapl2, Irgc, Irx6, Jag2, Elk1, KIAA0101, Kif15, Kif23, Kif27, Kpna3, L3mbtl3, Lct, Ldb2, Lhfpl1, Lhx2, Lima1, Llgl2, Lpcat3, Lrtm1, Lrwd1, Luzp2, Lysmd4, Mapk14,
Mapk7, Mc2r, Mdc1, Mdfic, Med24, Mmadhc, Mrpl55, Msc, Mstn, Myadm, Myct1, Myo9b, Neurod6, Nfix, Noazfp, Notum, Nppc, Nr2f6, Nr3c2, Nr4a2, Nrp1, Ntf3, Ntsr1, Nudt14, Ocrl,
Opn1sw, Osgin2, Pard3b, Parp14, Pcif1, Pcsk5, Pde11a, Pdk1, Pgm2, Pias4, Pigw, Pik3ap1, Pim2, Plch1, Ccn3, Podnl1, Polq, Ppp1r15b, Ppp4r3b, Prlhr, Prpf38a, Prpf39, Psph, Ptcra, Ptges3l,
Pth2r, Ptpdc1, Ptprg, Ptx3, Pxdn, Pxmp2, Rab43, Rbm6, Rchy1, Rcvrn, Rgs18, Rgs3, Rhbdf1, Rhcg, Rnft2, Ros1, Rph3al, Rpl3l, Rspo2, Rxfp1, Rxrg, Samd4b, Samd7, Sec16a, Senp8,
Setd4, Sgsh, Sinhcaf, Slamf1, Slc10a7, Slc17a4, Slc2a10, Slc4a10, Slc52a2, Slc8a1, Slc9a2, Slc9a4, Sox6, Sp7, Spib, Spink5, Spink8, Sstr1, St3gal1, Stx11, Tbc1d7, Tbl1x, Tcf4, TCTE3, Tex10,
Tex13a, Thra, Tle3, Tle4, Tmc6, Tmem100, Tmem154, Tmem177, Tmem247, Tmem44, Tnfaip8l3, Tnrc6c, Topors, Traip, Trarg1, Trpc4, Trpc5, Trpm8, Trps1, Trpv6, Tspan32, Ubiad1, Ubox5, Ubxn2b, Uimc1,
Usp10, Usp53, Vamp4, Vezf1, Vsig8, Washc3, Wdsub1, Xkr7, Xrcc3, Ykt6, Yme1l1, Ypel1, Zbtb10, Zbtb16, Zbtb33, Zc3h14, Zfp277, Zfp593, Zfp64, Zfp92, Zhx3, ZNF226, ZNF236, ZNF280B, ZNF449,
ZNF648

Down-regulated or lower (300):
Aanat, Abcc12, Abcc2, Abhd4, Acbd3, Actr5, Acyp2, Adam11, Adamts5, Adamtsl4, Adgrf5, Adora3, Akap12, Aldh1l1, Ampd2, Amy2b, Ankfn1, Ankrd24, Ankrd55, Ano10, Antkmt, Anxa5, Apeh, Arhgap36, Arhgef15,
Arhgef40, Arl10, Arrdc5, Art3, Atp11c, Atp1b3, Bank1, Batf, Bbs5, Bcl2, Bean1, Blvra, Bmx, Bpnt2, C14ORF119, C14ORF166, C1ORF234, C1ql4, C20ORF141, C3ORF20, C9ORF116, C9ORF69, Cacna2d2, Cacng4, Cacng5,
Calb2, Cat, Ccdc47, Ccl11, Ccndbp1, Cd82, Cdc37l1, Cdhr3, Cdr2, Cebpg, Clcn5, Cldn12, Cmtm5, Col11a1, Col11a2, Col15a1, Cox19, Cpsf2, Cpxm1, Cryba2, Csdc2, Cst8, Gip, Ctnnal1, Dck,
Ddc, Ddr1, Derl3, Dhrs13, Dnmt3a, Dnmt3b, Drd2, Dtd1, Dydc2, DYNLT1, E4f1, Ece2, Edil3, Efhc2, En1, Enpp4, Entpd2, Epas1, Esrrg, Fa2h, Fads6, FAM127A, Fam170b, Fam78b, Fbxl13,
Fbxo3, Fchsd1, Fgf18, Fggy, Fhip2a, Foxj1, Frs3, Gabrg1, Gabrq, Galnt12, Gem, Gkap1, Glb1l, Glp1r, Glra1, Gnai3, Gnb3, Golgb1, Gpr139, Gpr153, Gpr75, Gprc5b, Gpx1, Gpx3, Grhl2,
Gria4, Hadhb, Hapln2, Hcn2, Hsf4, Idh2, Isl1, Itga3, Itgav, Itgb1, Itih3, Itpkb, Jak3, Jam2, Kank1, Kcnj10, Kcnj14, Kctd8, Kctd9, Kif13a, Klk6, Krt26, Ldlr, Lgi3, Lingo4,
Lipa, Lonp2, Lpin1, Lrch1, Lrig1, Lrp2bp, Lrrc20, Lrtm2, Ltbp3, Ltc4s, Map3k10, Mapk12, Ebf3, Marchf8, Meox2, Mid1, Minar1, Mmel1, Mmp15, Mmp7, Mobp, Mrpl19, Myh10, Myo10, Nacc2,
Nanos3, NAT6, Nenf, Nfatc1, Nfatc2, Nfkb2, Nherf2, Nodal, Nol7, Nova1, Nr1h2, Nrip2, Nt5dc1, Oasl2, Odf4, Or10v1, Osbpl5, Osbpl9, Otop3, Otp, P2rx6, P2ry14, Padi2, Pappa, Pappa2,
Pbx3, Pcdha7, Pcolce2, Pcsk6, Pdyn, Pglyrp2, Phactr4, Pip5kl1, Pkn2, Pknox1, Pla2g6, Plaat1, Plbd2, Plcb4, Plcd4, Plce1, Pld5, Plin3, Plk3, Plod1, Plp2, Pofut2, Postn, Ppm1n, Ppp1r3f,
Ppp4r1, Ppy, Prdx5, Prpsap2, Rab37, Rasa4, Rasgrp3, Rassf8, Ret, Ric8b, Rassf4, Rnd2, Rnf152, Rpn2, Rrad, Rtl3, S100b, Samhd1, Sat1, Scg2, Scn10a, Scn4b, Scrn2, Senp5, Septin4,
Sgo2a, Sigirr, SIGLEC8, Slc18a2, Slc25a15, Slc25a25, Slc38a10, Slc4a9, Slc6a11, Slc7a10, Slc8a3, Sox13, Spag7, Sparc, Spats1, Steap2, Sufu, Sv2c, Tapbp, Tbc1d4, Tbx2, Tchp, Tektl1, Tfpi, Tjp3,
Tm4sf20, Tmbim1, Tmc4, Tmco1, Tmem209, Tmem41b, Tpcn2, Tspan17, Tsr2, Ttc39a, Ubl4a, Ubr4, Ugt8a, Uts2, Vat1, Vat1l, Wdfy4, Zdhhc22, Zfhx3, Zfhx4, Zfp276, Zfp503, Zfp521, Zfp579, ZNF205
